# Familial Medullary Thyroid Carcinoma

Organism: Homo sapiens
Source: Harmonizome dataset DisGeNET Gene-Disease Associations
Set type: disease
Association: gene-disease associations curated from genetic association studies
Measurement: genetic association by data aggregation from genome-wide association and other genetic association studies

OMIM mapping confirmed by DO. [SN]. (Human Disease Ontology, DOID_0050547)

Genes (49):
AOC1, ATRAID, CALCA, CCKBR, CDKN1B, CDKN2C, CEACAM5, CFL1, DDC, DOCK11, EEF1E1, EGFR, ELK1, ESR2, FLT1, FOS, FUT4, GDNF, GLS, HNRNPA3, HRAS, IL31RA, KCNH4, KCNH8, KIT,
LAMTOR1, MAFK, MAPK3, MCAT, MCPH1, MT1A, NGF, NTM, NTRK1, OSMR, PRLR, PSG5, RET, RYK, SEC23A, SLC16A1, SLC5A5, STAT3, TG, TGFA, TPPP2, UBE2I, VEGFA, ZNF197

Link: https://www.disgenet.org/browser/0/1/0/C1833921
